MIANSERIN
Homo sapiens, Harmonizome dataset DGIdb Drug Targets 2026

Link: https://dgidb.org/results?searchType=drug&searchTerms=MIANSERIN
Set type: drug
Association: protein-drug associations by data aggregation and curation
Measurement: association by data aggregation

Genes (16):
HSPA5, HTR3A, LPAR1, HTR4, HTR2C, ADRA2A, HTR6, HTR2A, HTR7, HRH1, ADRA1B, ADRA1D, HTR2B, ADRA1A, CYP2D6, DRD1
